# memory behavior

Organism: Homo sapiens
Source: Rat Genome Database behavior ontology annotations
Evidence codes: ISO sequence orthology

Genes annotated directly (1):
- FGA (fibrinogen alpha chain): ISO PMID:24855564

Identifier: NBO:0000170
Parent terms: is a learning and/or memory behavior
